Eicosanoids
Rattus norvegicus, Reactome, Enrichment Map gene sets

Identifier: R-RNO-211979.1
Note: members projected from human orthologs

Genes (12):
- Cyp4a2 (cytochrome P450, family 4, subfamily a, polypeptide 2)
- Ptgis (prostaglandin I2 synthase)
- Tbxas1 (thromboxane A synthase 1)
- Cyp4a1 (cytochrome P450, family 4, subfamily a, polypeptide 1)
- Cyp4f1 (cytochrome P450, family 4, subfamily f, polypeptide 1)
- Cyp4b1 (cytochrome P450, family 4, subfamily b, polypeptide 1)
- Cyp4f4 (cytochrome P450, family 4, subfamily f, polypeptide 4)
- Cyp4f18 (cytochrome P450, family 4, subfamily f, polypeptide 18)
- Cyp4a3 (cytochrome P450, family 4, subfamily a, polypeptide 3)
- Cyp8b1 (cytochrome P450 family 8 subfamily B member 1)
- Cyp4a8 (cytochrome P450, family 4, subfamily a, polypeptide 8)
- Cyp4f40 (cytochrome P450, family 4, subfamily f, polypeptide 40)
